microRNA set: translational elongation
Species: Homo sapiens
Database: miEAA, miRPathDB GO Biological process mature

microRNAs (7):
- hsa-miR-100-5p
- hsa-miR-1255a
- hsa-miR-1255b-5p
- hsa-miR-16-5p
- hsa-miR-4464
- hsa-miR-4748
- hsa-miR-615-3p
